Gene set: positive regulation of lymphocyte activation
Species: Homo sapiens
Database: Harmonizome dataset GO Biological Process Annotations 2015
Description: Any process that activates or increases the frequency, rate or extent of lymphocyte activation. (Gene Ontology, GO_0051251)
Link: http://amigo.geneontology.org/amigo/term/GO:0051251
Set type: biological process

Genes (228):
BCL6, HLA-DQB2, IL13RA1, DPP4, CD55, TRAF6, XCL1, ADAM8, CD3G, PTPRC, PTPN6, CD5, PNP, TNIP2, FADD, CD38, PIK3R1, CD1D, PRKCZ, HLA-DRB4, IL2RA, RAC1, MAP3K7, BLOC1S3, IL4R,
THY1, PIK3CA, TGFB1, GLI2, CD81, TNFSF13, BAD, ZP3, IL6ST, BCL2, AIF1, NFATC2, CARMIL2, AP3B1, CDKN1A, ZP4, CD24, IL23A, CLCF1, TLR4, MLST8, CCL2, ICOS, CD74, STAT6,
BST1, ADK, EFNB1, STAT5B, SART1, CD276, SOCS5, CD27, TNFSF13B, CD47, PTPN11, SPTA1, GPAM, SYK, PDCD1, TNFSF9, CORO1A, IL12A, DNAJA3, EBI3, PRDM1, TRAF2, CD86, AP1G1, CSK,
TNFRSF14, VCAM1, CD59, EGR3, LGALS1, CTLA4, LCK, CD3D, MALT1, TIRAP, AKT1, PAK3, LAMP1, SHH, CD40, HLA-DRB5, PPP2R3C, ZBTB1, EXOSC3, HPS1, CCL21, CD46, TNFSF14, IGF1, HLA-G,
VAV1, TBX21, NOD2, JAK3, BTK, TAC1, CD3E, IL7R, XBP1, NKAP, PDCD1LG2, PYCARD, HLA-DRA, ZAP70, LYN, TNFRSF13C, RICTOR, MAP3K8, ADA, IL12RB1, HLA-DRB3, FYN, HLA-DRB1, TGFBR2, ZNF335,
PCID2, HHLA2, ZBTB16, HLX, IL4, NCK1, RIPK2, IL1B, CCR2, CD83, CCL5, IGF2, CD80, IL15, FLT3LG, PDPK1, VNN1, PAK2, IL18, LILRB1, CD28, IRS2, IL2, LGALS8, CDC42,
TESPA1, BTLA, BLM, HLA-E, HSPH1, CARD11, BLOC1S6, IL7, MAPKAP1, BCL10, AP3D1, RARA, MEF2C, SIRPG, IGFBP2, SRC, IHH, NCKAP1L, HLA-DPB1, WNT3A, HLA-DQA2, IL6, HLA-DMB, IL21, PAXIP1,
DHPS, VAV3, VTCN1, MTOR, HLA-DPA1, PAK1, TNFRSF4, IFNG, AXL, HES1, CCR7, ITPKB, ITGAL, NCK2, TMIGD2, GPR183, FGF10, ATP11C, YES1, CD4, FOXP3, GLI3, IL13, HLA-DQB1, IL12B,
HSPD1, PELI1, CCL19, TICAM1, GRAP2, PRKCQ, SASH3, STAT5A, MAP3K14, GATA3, LYST, TACR1, CD247, IL36B, MIF, IL36R, IKZF1, GRB2, CHRNB2, CAV1, CD274, GAS6, TNFSF4, IL23R, NSD2,
TNFSF11, IL5, MYB
